Organism: Homo sapiens
Source: Enrichr library Jensen COMPARTMENTS
Set type: proteins located in a subcellular compartment
Resource: http://compartments.jensenlab.org/

Genes (10):
AKR1B1 ANXA2 JAM3 MAG MARVELD2 NCMAP PALS1 PRKCI PTEN SIRT2

Gene list: Schmidt-Lanterman incisure
